positive regulation of cilium assembly
Bos taurus, Gene Ontology annotations

Any process that activates or increases the frequency, rate or extent of the formation of a cilium.

Identifier: GO:0045724
Synonyms: up regulation of cilium assembly; up-regulation of cilium assembly; upregulation of cilium assembly
Parent terms: is a positive regulation of plasma membrane bounded cell projection assembly; is a regulation of cilium assembly; is a positive regulation of organelle assembly
Regulates: positively regulates cilium assembly
Child terms with annotated genes: positive regulation of non-motile cilium assembly (4); positive regulation of motile cilium assembly (1)
Aspect: biological process
Evidence codes: IBA biological aspect of ancestor; IEA electronic annotation; ISS sequence or structural similarity

Genes annotated directly (5):
- ENTR1 (endosome associated trafficking regulator 1): involved in, ISS; IBA
- PPP1R35 (protein phosphatase 1 regulatory subunit 35): involved in, IBA; IEA; ISS
- RABL3 (RAB, member of RAS oncogene family like 3): involved in, ISS; IEA
- TAPT1 (transmembrane anterior posterior transformation 1): involved in, IBA; IEA
- TMEM216 (transmembrane protein 216): involved in, IEA; ISS

Genes annotated directly: involved in, IEA (13):
KCTD10, CUL3, FUZ, CCP110, CROCC, ARHGAP35, KCTD17, CEP120, IFT88, CCDC88A, IFT20, GSK3B, SAXO1

Further genes annotated to more specific terms (5):
WRAP73, ZMYND10, SEPTIN9, CEP135, SEPTIN7
